Organism: Rattus norvegicus
Source: miEAA, GO Annotations indirect mature

microRNAs (1):
- rno-miR-92a-3p

microRNA set: chloride ion homeostasis (GO:0055064)
